# amylase

Organism: Homo sapiens
Source: Harmonizome dataset GeneRIF Biological Term Annotations
Set type: biological term
Association: gene-biological term associations from literature-supported statements describing functions of genes
Measurement: association by literature curation

Genes (10):
- AMY1A (amylase alpha 1A)
- AMY2A (amylase alpha 2A)
- INS (insulin)
- MGAM (maltase-glucoamylase)
- PHKA1 (phosphorylase kinase regulatory subunit alpha 1)
- PHKA2 (phosphorylase kinase regulatory subunit alpha 2)
- PHKB (phosphorylase kinase regulatory subunit beta)
- PKD3
- PNLIP (pancreatic lipase)
- PRSS2 (serine protease 2)
